# Single cell expression cluster 59: Pituitary endocrine cells - Neuroendocrine signaling

Organism: Homo sapiens
Source: Human Protein Atlas

Genes (213):
GH1, CUL7, KLHL29, PPP2R2D, SLC44A3, TBX19, ARFGEF3, ACTR3B, TRPC1, EYA1, PCDHB12, POU1F1, FAM53A, TSHZ1, HIVEP3, CHD5, PTPRN2, TNRC6A, BRSK1, TMC2, RIMBP2, ALK, RPS6KA2, LHB, VWDE,
ENPP1, ZNF181, RNF150, IGIP, PDE10A, IRS4, EVI5L, SGCE, UBN2, NTN5, GPR158, NPAS4, PLAGL1, SGSM1, RXRG, GHSR, PVALEF, GPR50, UGT2A1, POMC, SNAP91, TGFBR3L, ZNF248, BAIAP3, HRK,
RPS6KA6, RNFT2, PURA, REPS1, IGSF1, TBC1D8B, NALCN, SLC6A5, TMEM130, FRA10AC1, SLC4A8, MYO15A, ZDHHC11B, RIMS2, OR10G3, SLC25A27, TRAPPC9, UNC13A, RAB28, COL6A6, KCNJ3, HEATR6, CNGA3, PRL, TBCEL-TECTA,
GAGE10, MARCHF4, GHRHR, PHC1, SLC6A15, NALF1, CASD1, VPS13C, CHST8, GPR19, SLC30A9, KIF3A, HGSNAT, FAM131A, STXBP1, ANKK1, C14orf39, ZNF772, MEI4, VAMP4, AGAP3, ERC1, SYBU, PHF21B, CPLX2,
NEXMIF, ARFGAP1, DRD2, GPR139, TMEM178B, UBA6, UVSSA, ZNF667, ZNF287, OTOS, FSHB, ZNF540, C14orf132, SLC6A17, ZNF84, HLCS, UNK, ROBO1, CLASP2, FAM163A, TTC3, QSOX2, ZNF140, NRG1, CBARP,
SERGEF, FRRS1L, WRN, SYT14, GORAB, GPR180, GNRHR, SLX4IP, MICU3, SPSB4, RADX, RIC3, RGPD6, TASP1, DMRTC1B, KSR2, CSRNP3, RALGPS1, FBXO16, GNG4, METTL25, ATP8A2, ENSG00000275674, SYT10, AHI1,
NNAT, AP3B1, CHM, DNAH14, TMEM63C, TTBK1, ZFP28, NMNAT2, AIM2, SYT7, DENND2A, SAMD12, HTATSF1, DGKK, COG7, LMBRD2, ZFR2, COG6, TP53BP1, GOLGA3, GPR173, PAK3, RNF212, MADD, DOK7,
NYAP1, ZNF510, ABAT, CXXC4, MYT1L, ARHGAP36, ZBTB40, TBXT, TVP23C-CDRT4, KIZ, PCDHGA1, POLR3A, RGPD8, AGO3, MYEF2, ZNF283, ASAP2, ANKH, GAL, KCNH8, JAKMIP2, COL22A1, NOL4, BBS9, SYTL4,
CRAMP1, ZNF221, ZNF25, DNAJC24, FANCL, FOXK1, SPATA6L, CHIC1, DYNC1I1, PCLO, ZRANB2, ZNF571, UNC80
